MP:0005178 increased circulating cholesterol level
Mus musculus, Enrichr library MGI Mammalian Phenotype 2017

Set type: genes associated with a phenotype

Genes (153):
Apoe, Lipc, Dlk1, Atxn2, Sirt2, Txnip, Cacng3, Prdx3, Kdm3a, Gpd2, Cspg4, Snap25, Nos3, Ldlr, Lmf1, Pparg, P2rx6, Pik3c2a, Grm3, Trpc2, Sstr1, Adipor1, Lamb2, Esr1, Gpat3,
Cyp17a1, Ube2o, Hif1an, Ntf5, Ncoa6, Bscl2, Tlr5, Hsd11b1, Tns2, Lipg, C1ORF112, SERF1A, Abcc2, Cyp27a1, Ldlrap1, Pigf, Brd2, Fgf21, Uaca, Cib2, Bmal1, Rexo2, Irs2, Ap1m2, Rgs4,
Ampd2, Lep, Col4a5, Plagl2, GULOP, Epm2a, Pon3, Ppara, Btbd9, Bco1, Tgfb1i1, Pdzk1, Hnf1a, Reg3g, Cdkn1b, Kif13b, Cmpk2, Hpn, Npl, Tchp, Aqp8, Bbs4, Sirt6, Adcyap1, Clock,
Gpr26, Dicer1, Hspa5, Ptpn23, Fto, Sec61a1, Tcf19, Cpe, Bbs5, Pik3c2g, Gimap6, Kmt2b, Rnf10, SLCO1B1, Usp11, Slc3a1, Slc37a4, Gnmt, Alms1, Fbxo9, Cd36, Scarb1, Nos2, Adcy10, Dntt, Tub,
Npc1, Mecp2, Snrk, Pbx3, Abcg2, Uhmk1, Apc, Nr1h4, Scp2, Serpina12, Arhgdia, Tshr, Sirt3, Saa1, Plvap, Cyp19a1, Aspm, Cdkn1a, Rsbn1, Prdm12, Osmr, Tm9sf4, Lepr, Dbi, Apoc1,
Rrm2b, Psen1, Cebpa, Jund, Lpl, Gpr12, Slc24a4, ZNF175, Map3k10, Clps, Fgf23, Oca2, Ap2a2, Ctf1, Il10, G6pc1, Vldlr, Apoa2, Osbpl8, Wrn, Kcne3, Nr1h3, Slc2a8, Trub2, Apoa1,
Crh, Nphp3
